regulation of transmission of nerve impulse
Danio rerio, Gene Ontology annotations

Any process that modulates the frequency, rate or extent of transmission of a nerve impulse, the sequential electrochemical polarization and depolarization that travels across the membrane of a neuron in response to stimulation.

Identifier: GO:0051969
Synonyms: regulation of conduction of nerve impulse
Parent terms: is a regulation of cell communication; is a regulation of nervous system process
Regulates: regulates transmission of nerve impulse
Child terms with annotated genes: regulation of neuronal action potential (10)
Aspect: biological process
Evidence codes: IMP mutant phenotype

Genes annotated directly (1):
- kcnab2b (potassium voltage-gated channel subfamily A regulatory beta subunit 2b): acts upstream of or within, IMP PMID:24335214

Further genes annotated to more specific terms (10):
arxa, depdc5, pnpo, gabrb3, grin1b, pcdh19, phf21ab, scn1lab, strada, rab11a
